GO term: rRNA (guanosine-2'-O-ribose)-methyltransferase activity
Species: Sus scrofa
Database: Gene Ontology annotations
Description: Catalysis of the reaction: S-adenosyl-L-methionine + rRNA = S-adenosyl-L-homocysteine + rRNA containing 2'-O-methylguanosine.
Identifier: GO:0070039
Synonyms: rRNA (guanosine-2'-O-)-methyltransferase activity
Parent terms: is a rRNA (guanine) methyltransferase activity; is a RNA 2'-O-methyltransferase activity
Aspect: molecular function
Evidence codes: IEA electronic annotation

Genes annotated directly (1):
- MRM3 (mitochondrial rRNA methyltransferase 3): enables, IEA
